Organism: Homo sapiens
Source: Enrichr library Elsevier Pathway Collection
Set type: genes taking part in a curated pathway
Resource: http://www.transgene.ru/disease-pathways/

Genes (9):
JAK2, PDGFB, PDGFC, PDGFD, PDGFRA, PDGFRB, SRC, STAT1, STAT3

Gene list: PDGFR -> STAT Signaling
